Organism: Homo sapiens
Source: Harmonizome dataset GDSC Cell Line Gene Expression Profiles
Set type: cell line
Association: gene-cell line associations by differential expression of gene across cell lines
Measurement: gene expression by microarray

High expression (172):
VPS8, RTF1, GPKOW, NDUFAF1, RPUSD2, RMDN3, PELI1, SV2B, DNASE2, USP39, SBSPON, CES1, KLHL24, BEST2, GTF2F2, ABCC1, SENP2, DNAJC17, LHFPL2, MED9, PIK3CA, ARHGEF4, EHBP1, PIGN, ALOXE3,
ADH7, NDUFB5, SOX2, ADAM23, SLC9A2, SPARCL1, MAF, UBE2H, TTLL4, TMEM43, NPL, ABCF3, DIRAS3, DCUN1D1, JOSD1, SUCLA2, AVIL, EIF2B5, ATP11B, PCYT1A, PAQR3, CBR1, TLR4, ENTPD3, NIPAL3,
CLCA2, EIF4G1, EXT2, COCH, PLCD1, WDR41, KLHDC3, FXR1, SNX1, UGP2, PLAAT2, MDH1, CHST7, NTRK2, MYNN, KYAT1, MAP3K7, PRKAB2, TSC22D3, PPP5C, SEC14L2, ADAM12, SPIDR, MRPS18A, EML2,
UEVLD, NRCAM, SLIT2, RAP2B, IGF1, CTSB, HAGH, MERTK, KRT6B, GRB10, PIPOX, HLCS, PSMD8, OSBPL11, HTR7, NRP2, ME1, AOAH, SLC30A5, CHAC1, DVL3, OSGEP, SOCS1, ECI1, CXCL12,
BCAT2, ITFG1, PTHLH, LRRC8E, SMARCAL1, ALG3, RRAGB, UBE2Q1, VRK2, BCL2L2, KRT16, TUT7, TOR3A, AP3S2, PKP1, PRKCI, GNA13, ABHD3, GSTA4, MAGEF1, IFT27, AMMECR1, NIPAL2, CDKN2B, MFN1,
ERCC4, PPP1CB, ALOX12B, NEFL, ZNF146, PARL, ULK1, IDH1, GSTA1, PSMD2, KCNIP4, SELENOW, ENDOD1, CHODL, ATF4, PIP5K1A, EGR2, CSNK1G1, ZNF365, TXN, ABCC5, PRSS12, ECH1, SPG21, DTX2P1-UPK3BP1-PMS2P11,
PRICKLE3, FOLH1, NAP1L2, LPCAT3, TRAF6, ZSCAN32, CILP, PALB2, UGT8, SEC62, TM2D3, COBLL1, SCRN3, IFT38, CHMP5, OIP5, TBCB, MYH8, CTNNA1, POLR2I, BTBD1, FBN2

Low expression (201):
ZFYVE26, RAD51B, EMC1, PPP2R3B, DDX31, IL2RG, TBC1D13, PTP4A2, IFITM3, TRERF1, RARB, ZNF586, TRIM33, KMO, IRF2BP1, GNAI3, HIF3A, LAMTOR5, TEX12, MYOZ1, POLR2L, STARD13, COL11A1, HTR1B, CALML3,
LYPLA2, JPH3, RARA, SYNPO2, APAF1, GFOD2, IL1RN, HOXB5, ATP5PB, DLX2, WDR77, TRIM28, WIPF2, CD3D, CCAR2, PAPOLA, MMD, CD300C, PHKG1, PIP4K2B, RIBC2, AKAP5, EIF1AX, ROBO3, QPRT,
CP, NAAA, WDR3, BMPR1B, PMEL, ROS1, GMEB1, RASGRF1, FGD2, TIMM9, FJX1, HLA-DOA, PCSK7, SGSM2, DAP3, TPM2, ATP5MG, SEMA3B, PIN1P1, SLC22A1, FHOD1, GPATCH8, CSDE1, TCF7, KRTAP5-9,
TRO, HTR1E, MPG, SH3TC1, TRPV1, PGRMC2, NEU2, P2RY2, LOC145678, SLC25A42, CYP2D6, ARFIP2, SEC22B, SMTN, MTHFD1, NPFF, CYP27A1, CRABP2, USP47, BRSK2, VNN3P, TREX2, POU4F3, STAT5A, EPYC,
JMJD4, HSDL2, EDN2, IL10, RGN, DDX52, WARS2, SLC16A4, FBXO4, CAPZA1, ITGAL, FCHSD2, DARS1, LIPF, PROM1, SQLE, C8A, NDUFB11, MICAL1, MMP16, ACVR2B, SRRM1, LASP1, FAM13C, PSMA5,
MSMO1, TNFRSF11A, ST8SIA3, AQP6, MDFI, DBI, ITGB7, NAP1L4, GTPBP6, GABPB2, SEMA4G, RNF39, CRIP1, OR1A1, HNRNPD, HSPA1A, ADPGK, CRISP1, GUCY1A2, BPI, RERE, HSD17B7, ACACA, KPNB1, ZNF587,
COPA, RPP30, KIR3DL3, ZBED1, NPEPPS, AIM2, CHD3, PRSS8, SCG3, TPR, HTRA2, UPF2, CRLF2, CCN5, SMPDL3B, UXT, AVPR1B, KRT10, ZNF480, ADGRE3, DAPP1, RPL10L, ZNF701, SULT1B1, ARPP21,
SLC6A16, DKKL1, ETS1, GAL3ST1, RABGGTA, SPP2, INHBA, LPIN1, SCAPER, RPS5, AGO2, TH, GPR173, TUBAL3, CEACAM8, KCNG2, ZNF132, SLC12A4, PTBP1, U2AF1, PYHIN1, EHD1, HIPK1, GAK, ADRA1A,
ADAM8

Gene list: LB771-HNC
